Organism: Saccharomyces cerevisiae S288C
Source: Gene Ontology annotations
Aspect: molecular function
Evidence codes: IMP mutant phenotype

Genes annotated directly (3):
- AGP1 (amino acid transporter AGP1): enables, IMP PMID:24701347
- GAP1 (amino acid permease GAP1): enables, IMP PMID:24701347
- BAP2 (branched-chain amino acid permease BAP2): enables, IMP PMID:24701347

GO term: L-phenylalanine transmembrane transporter activity
Enables the transfer of L-phenylalanine from one side of a membrane to the other. L-phenylalanine is 2-amino-3-phenylpropanoic acid.
Identifier: GO:0015192
Synonyms: L-phenylalanine permease activity
Parent terms: is a aromatic amino acid transmembrane transporter activity; is a L-amino acid transmembrane transporter activity
